response to UV-C
Homo sapiens, Harmonizome dataset GO Biological Process Annotations 2023

Any process that results in a change in state or activity of a cell or an organism (in terms of movement, secretion, enzyme production, gene expression, etc.) as a result of a UV-C radiation stimulus. UV-C radiation (UV-C light) spans the wavelengths 100 to 290 nm. (Gene Ontology, GO_0010225)

Link: http://amigo.geneontology.org/amigo/term/GO_0010225
Set type: biological process
Association: gene-biological process associations from curated gene annotations
Measurement: association by literature curation

Genes (8):
MAP3K4, DCUN1D3, BCL3, ST20, WRN, POLH, YY1, ERCC5
